# PD082963

Organism: Homo sapiens
Source: Probes & Drugs

Targets (6):
- MMP9 (matrix metallopeptidase 9): biochemical pActivity 6.23
- MMP1 (matrix metallopeptidase 1): biochemical pActivity 5.33
- MMP2 (matrix metallopeptidase 2): biochemical pActivity 6.47
- MMP13 (matrix metallopeptidase 13): biochemical pActivity 6.81
- MMP14 (matrix metallopeptidase 14): biochemical pActivity 6.02
- ADAM17 (ADAM metallopeptidase domain 17): biochemical pActivity 8.68; cellular pActivity 8.7
